Organism: Xenopus tropicalis
Source: Alliance of Genome Resources disease annotations
Evidence codes: IEA electronic annotation

Associated genes (1):
- sycp3 (synaptonemal complex protein 3): implicated via orthology, IEA based on SYCP3 (Hsa)

Disease: spermatogenic failure 4
A spermatogenic failure that is characterized by autosomal dominant inheritance of nonobstructive azoospermia caused by meiotic abnormalities that has material basis in mutation in the SYCP3 gene on chromosome 12q23.
Identifier: DOID:0070176
Synonyms: Arrest of Spermatogenesis; Azoospermia Due To Perturbations Of Meiosis; Azoospermia With Maturation Arrest; Spermatogenesis arrest; SPERMATOGENESIS MATURATION ARREST; SPGF4
Parent terms: is a autosomal dominant disease; is a spermatogenic failure; is a azoospermia
